Organism: Caenorhabditis elegans
Source: Gene Ontology annotations
Aspect: cellular component
Evidence codes: IDA direct assay

Genes annotated directly (1):
- unc-16 (JNK-interacting protein): located in, IDA PMID:23633144

GO term: axon initial segment
Portion of the axon proximal to the neuronal cell body, at the level of the axon hillock. The action potentials that propagate along the axon are generated at the level of this initial segment.
Identifier: GO:0043194
Synonyms: initial segment
Parent terms: is a cellular anatomical structure; part of main axon
